Transcription factor: OVOL1 (ovo like transcriptional repressor 1)
Species: Homo sapiens
Database: ChEA3, GTEx co-expression library
Content: the 300 genes whose expression follows the factor's most closely across GTEx samples

Co-expressed genes (300):
PHLDB3, OVOL1-AS1, GRHL3, LYPD3, PKP3, REEP4, SULT2B1, GJB5, CERS3, LAD1, EVPL, NCCRP1, NECTIN4, TMEM79, LINC02560, CCDC120, PLEKHN1, ZNF750, GRHL1, BNIPL, GLTP, C6orf132, SLURP1, EPHX3, SDC1,
PTK6, SACK1G, JUP, IQANK1, SACK1H, RAB25, PGLYRP3, NIPAL1, TRIM29, GJB3, SERPINB5, RNF225, GPR87, RAPGEFL1, CRYBG2, SACK1C, CARD14, RHOV, KLK11, RNF222, HES2, ALDH3B2, RARG, IL20RB, EPS8L1,
SPPL3, TMEM40, IRF6, C19orf33, SFN, SCEL, IVL, TMEM254, CAPNS2, TACSTD2, CWH43, KLF5, SACK1F, C15orf62, NECTIN1, TPRG1, IPPK, DAPL1, RAB38, ADGRF4, MAPK13, SOX15, RDH13, ZDHHC5, ESRP1,
DEGS2, TOP6BL, SH3GL1, RHBDL2, SACK1B, INAVA, FOXN1, PKP1, IL18, PERP, SGPL1, LY6D, TMPRSS13, PPP1R13L, ZNF57, TMEM184A, EPHA1, SPINT1, STK24, TUFT1, OTUB2, CDCP1, ATG9B, ARHGEF5, SLC39A2,
FZD10, CBLC, IGSF3, TECR, SLC27A4, GGT6, KLK8, IL36R, SBSN, TINCR, CAMSAP3, HNRNPA1P33, PROM2, PARD6G, KRT80, FAM135A, MPZL3, SOWAHC, PPL, EIF6, ZDHHC13, RDH12, RNF39, SP6, SDR9C7,
MAB21L4, MAL2, SCRIB, TTC22, EVPLL, CLIC3, CTNNBIP1, DSC3, BICD2, CRYBG1, NMU, TTLL12, EPHA2, RAB11A, CYP4F22, ELL3, SLC10A6, GPR157, TP63, DTX2, PGAP2, ZBTB7C, KLK7, IL36RN, KLC3,
TGM5, GRB7, PLA2G3, S100A14, DUSP7, HOPX, GID8, LINC02178, KLF3, CLTB, GRHL2, N4BP3, NIPAL4, HR, TLCD3A, CNFN, RAET1E, EPHB3, SLC61A1, TMPRSS11F, RCC2, TFAP2A, GNA15, TYSND1, PGLYRP4,
GIPC1, VAV3, S100A16, TMEM134, ACER1, EFNA3, DSP, CPA4, TPRXL, CALML3, EFNA4, GSDMC, AQP3, ESRP2, ENDOU, DENND2C, CRB3, SDR16C5, TP53AIP1, STAP2, WNT7B, CYSRT1, RIPK4, TFAP2C, ARF6,
WFDC21P, ETV3, SDR42E1, UBAC2, TET3, XKRX, HS3ST6, ZBTB5, KDF1, TMEM154, VSIG10L, USH1G, LINC00958, RCOR1, ZNF185, GAN, KRT5, POF1B, CLCA2, SEMA3F, CDC42BPG, ZNF440, FAM110A, ANKRD35, TMPRSS11GP,
EREG, LYPD5, CHMP4C, KCNK7, C1orf116, NKPD1, RPS6KB2, SH2D3A, LY6G6C, TRIM16, USP6NL, LGALS7, ZDHHC3, EDAR, MARK2, DSG1-AS1, LINC00640, DGKA, CELSR1, BAIAP2, COL17A1, LINC00592, MROH6, ADGRF2P, IFFO2,
SACK1C-AS1, HMGCR, ZBTB7B, KCTD11, SMAGP, TNS4, KLK5, MIR205HG, DMKN, ABCA12, IRX4, ELOVL1, CDCA4, SDCBP2, MIR203A, SERPINB2, DCST2, CDS1, NUAK2, RMND5B, EDDM13, DLX3, MLIP-IT1, AHNAK2, ZNF212,
TBC1D10A, CSNK2A2, ALOX12B, WFDC5, IL36B, UNC93A, LTB4R2, MYCL, EXPH5, BPIFC, ALOXE3, IL20RA, ABTB3, LIPM, KRTDAP, RBBP8NL, RASSF10, ARHGEF35, LYPD6B, CTSV, GJB4, PLA2G4F, RNF223, IL1RN, LGALSL
